# neuropeptide receptor binding (GO:0071855)

Organism: Caenorhabditis elegans
Source: WormEnrichr library Coexpression Predicted GO Molecular Function 2018
Set type: genes predicted for the term from their co-expression with genes already linked to it

Genes (200):
lgc-39, exp-2, gpc-1, gnrr-4, kin-2, pdfr-1, aldo-1, lgc-30, che-7, pitp-1, klu-2, flp-18, tag-180, marc-5, klu-1, syd-1, unc-104, aat-5, ser-2, sulp-1, slo-2, unc-47, twk-43, npr-16, pde-4,
egl-21, mgl-3, npr-1, clip-1, glc-4, mgl-2, shw-1, glr-5, twk-17, camt-1, unc-13, odr-10, egl-47, H10E21.5, trp-2, glc-3, gpa-3, tax-6, acr-19, egl-3, des-2, unc-14, unc-108, cpna-5, shl-1,
cka-2, mod-1, kcnl-2, cmk-1, unc-9, npr-28, gpcp-1, dop-3, flp-11, eat-4, kvs-2, unc-77, amt-3, tig-2, cal-2, zyx-1, egl-23, trk-1, sta-1, daf-38, unc-18, kvs-1, ser-4, saeg-1, lgc-46,
kvs-3, tyra-2, npr-18, aex-2, plc-1, lgc-57, kcnl-1, kcnl-3, tom-1, flp-22, cal-4, C01C4.3, rgs-2, sod-4, tba-5, aex-6, daf-37, unc-43, deg-3, shk-1, gpa-7, mec-1, tpa-1, F10E7.9, flp-7,
cat-1, ubc-21, ubc-17, snt-1, pde-1, unc-103, unc-7, scd-2, lgc-50, gar-2, mef-2, tbc-8, ser-7, gbb-1, capa-1, npr-26, twk-29, ccb-1, cdkl-1, nlp-12, pef-1, cal-8, snt-5, lgc-38, tyra-3,
abts-3, kcnl-4, lgc-58, twk-7, unc-58, pcdr-1, fbxl-1, twnk-1, dop-5, lgc-41, inx-1, irk-1, rab-3, gpa-2, sbt-1, gar-1, F21D12.3, nac-3, aex-3, ckr-2, K03A1.4, ptl-1, dop-2, daf-7, cpna-4,
lgc-35, npr-3, arrd-17, egl-36, trp-1, jun-1, avr-15, ckk-1, flp-9, dop-1, unc-36, gpa-14, avr-14, mps-1, cho-1, seb-3, F43C9.2, dat-1, unc-10, cest-19, lron-14, kcc-2, ida-1, odr-3, snt-3,
snt-4, M03C11.1, mec-2, ncx-4, mec-17, hif-1, flp-13, unc-80, flp-21, gbb-2, tbc-16, lgc-56, unc-25, unc-2, mec-7, cdk-14, jnk-1, K11H12.9, flp-1, dyn-1, npr-27, rab-37, amt-2, cha-1, snt-7
